Relations of Homo sapiens EEF1AKMT4 in curated interaction databases, through Pathway Commons

EEF1AKMT4 interacts with AMY1A (BioGRID) [PMID 33961781]; AMY1B (BioGRID) [PMID 33961781]; AMY1C (BioGRID) [PMID 33961781]; BAG3 (BioGRID) [PMID 23824909]; CASP10 (IntAct/BioGRID) [PMID 21988832]; CD53 (BioGRID) [PMID 32296183]; CD86 (IntAct/BioGRID) [PMID 21988832]; CMPK1 (BioGRID) [PMID 26344197]; CST2 (BioGRID) [PMID 33961781]; CST4 (BioGRID) [PMID 33961781]; DHX40 (BioGRID) [PMID 26186194, 28514442, 33961781]; EZR (BioGRID) [PMID 26344197]; HNF4A (BIND) [PMID 14988562]; KCNIP4 (BioGRID) [PMID 28514442, 33961781]; KDM1A (BioGRID) [PMID 26186194, 28514442, 33961781]; LMO7 (BioGRID) [PMID 33961781]; MTNR1A (IntAct/BioGRID) [PMID 26514267]; MUC5B (BioGRID) [PMID 33961781]; NDUFS1 (IntAct) [PMID 23455924]; PEX5 (BioGRID) [PMID 33961781]; PI4KAP2 (BioGRID) [PMID 33961781]; PNPO (BioGRID) [PMID 26344197]; RCOR1 (BioGRID) [PMID 26186194, 28514442, 33961781]; RCOR2 (BioGRID) [PMID 33961781]; RCOR3 (BioGRID) [PMID 26186194, 28514442, 33961781].
EEF1AKMT4 interacts with RPS6KA2 (BioGRID) [PMID 26186194, 33961781]; RPS6KA3 (BioGRID) [PMID 33961781]; SYNE4 (IntAct/BioGRID) [PMID 25416956]; UBC (BioGRID) [PMID 23314748]; ZG16B (BioGRID) [PMID 33961781].